microRNA: dme-miR-12
Species: Drosophila melanogaster
Database: miRecords validated targets

Validated targets (3):
- cos (costa): PMID 18493062
- fu (fused): PMID 18493062
- smo (smoothened): PMID 18493062
